# MSX2 (msh homeobox 2)

Organism: Homo sapiens
Source: ChEA3 tissue library, fibroblast
Content: genes co-expressed with the factor in samples of this tissue

Co-expressed genes (300):
GUCY1A1, STUM, IGLV3-25, ATF3, EDNRA, BARX1, PNRC1, TGFB3, C11orf96, XIRP1, SLAMF8, UBD, TSPAN11, GEM, OR2I1, TDO2, NOD2, PLK2, FOSB, FMO1, RASD1, LCP2, REPS2, PTGDR, MAGED4B,
TNFRSF21, ZFHX3, GBP5, HOXC12, CSRNP1, HGF, TNFAIP3, HEY2, COL4A5, FMOD, SDR9C7, NR4A3, LHX8, ENPEP, ZIC5, COL24A1, TAMALIN, ZNF469, XXBAC-BPG181B23.6, TEX101, PI15, EPSTI1, APBA2, SLITRK6, HAS1,
MMP13, SNAI2, CD3D, KIAA1217, HEXB, GBP1, DLL1, CCR5, IGLV3-1, TSPAN7, SH2D2A, NFATC2, LEF1, CXCL13, OR8B12, XXBAC-BPG116M5.17, GZMH, EGR3, CHST15, CXCL9, HCK, TYMP, SESN1, SHC2, MARK2P6,
COL10A1, TPPP3, BHLHE40, GZMB, RHEBP3, MYF5, CH507-42P11.8, SOX5, PKNOX2, TNFSF10, FKBP7, RP11-432M8.5, TGFB2, SPARCL1, NFKBIA, DRP2, MAGED2, U82671.8, FILIP1L, P3H1, SDK1, DTX1, PANX1, CHSY3, RP11-44N21.2,
EGFL6, TPBGL, VCAM1, CHRDL2, GUCY1B1, ADAMTS12, BMP8A, IDO1, AC109344.1, OR52K3P, ARHGAP42, HES4, RP11-1006G14.3, AFAP1L2, CCN4, GSG1L, NKD2, PFKFB3, CXXC4, BMP8B, HLA-F, MAB21L2, IRF8, CEBPB, SHC3,
SERPING1, SOBP, CPXM1, KDM6B, SOCS1, COX6CP17, MACROH2A2, HLA-DRB4, KRT10, ANO1, PRKG1, SERPINB3, AC010184.1, CD2, TSLP, TSKU, AC018755.18, ZNF853, RP11-618P13.1, GBP2, PTPRE, CALML3, CST7, SPRR2C, CCR1,
BPIFB3, ANGPTL2, MAGED1, GARIN4, FRG2GP, OR14J1, PLD1, FCGR3A, LTBP1, COL6A5, C4A, PLD3, MDFI, SASH3, JUP, C4B, SLC2A13, IGLV3-19, CCL4, PAG1, ZFP36, ADAM23, NFKBIE, MMP11, TNFRSF19,
TBC1D10A, PER1, UBE2QL1, LRRC17, GRK5, ASPN, TRGV2, TSSK1B, F2R, CXCL11, EDIL3, CSDC2, CXCL10, CCL3, TENM4, HS6ST1, TSPAN9, LAMC2, RELB, EFNB1, GNG5, DCANP1, UBTD1, CLDN1, NR4A1,
SOST, POU3F3, TRAC, BTG2, PRDX4, MCC, ST3GAL1, IER3, OR52I2, CYP7B1, FNDC3A, JUN, A2M, HLA-DQA2, SIX1, IGHV1-45, HCAR2, CCL18, IGHV4-34, PMAIP1, HSPB8, PTGER4, CSGALNACT1, CD74, F2RL2,
GNG11, XBP1, FZD10, CHMP1B, TMEM35A, TRAJ22, IL1RN, LBP, TNN, CYP11B1, COL4A1, PLEK, PLAU, ABCC4, RNF19B, LAPTM4A, CYGB, SPON1, ETS2, IGHV4-4, GGT5, LYPD1, GSC, YIF1A, RP11-351O1.3,
OR4C13, AC074338.5, NR4A2, PTPRN, PRR23D1, MRC1, CEBPD, THEMIS2, NDUFB4P9, OR51P1P, DNAJB1, RP11-325K19.3, RPS4XP12, JAG1, SOCS3, OR11J2P, AC103563.2, TSPY5P, GLOD5, GEMIN2P1, RP4-680D5.4, PDZRN4, CXCL2, IGHV3-13, TRAV25,
UBTFL10, RP11-566K19.9, WARS1, DUSP1, KRT74, NTM, UBQLN4P2, DDX43P1, BASP1P1, FMO7P, ACTG2, DSC3, TMEM200C, IGHV4-61, PIK3R3, SDCBP, RP11-427E4.1, SPSB1, TNFRSF6B, RP11-317M22.1, FAM30C, BMP1, RP11-690C23.5, OR52X1P, TPST1
